# congenital erythropoietic porphyria

Organism: Homo sapiens
Source: GenCC gene-disease validity submissions

Genes (2):
- GATA1 (GATA binding protein 1): supportive (autosomal recessive, Orphanet) PMID:17148589 PMID:24027798
- UROS (uroporphyrinogen III synthase): definitive (autosomal recessive, ClinGen) PMID:1737856 PMID:7860775; strong (autosomal recessive, Genomics England PanelApp); strong (autosomal recessive, Labcorp Genetics (formerly Invitae)) PMID:1733834 PMID:7860775; supportive (autosomal recessive, Orphanet) PMID:24027798; 2 more

Identifier: MONDO:0009902
